GO term: meiotic cell cycle
Species: Macaca mulatta
Database: Gene Ontology annotations
Description: Progression through the phases of the meiotic cell cycle, in which canonically a cell replicates to produce four offspring with half the chromosomal content of the progenitor cell via two nuclear divisions.
Identifier: GO:0051321
Parent terms: is a cell cycle; is a reproductive process; part of sexual reproduction
Child terms with annotated genes: meiotic cell cycle process (128)
Aspect: biological process
Evidence codes: IBA biological aspect of ancestor; IEA electronic annotation

Genes annotated directly (1):
- STRA8 (stimulated by retinoic acid 8): involved in, IBA; IEA

Genes annotated directly: involved in, IEA (14):
- PMS2 (PMS1 homolog 2, mismatch repair system component)
- C7H14orf39 (chromosome 7 C14orf39 homolog)
- TRIP13 (thyroid hormone receptor interactor 13)
- HORMAD2 (HORMA domain containing 2)
- HORMAD1 (HORMA domain containing 1)
- BOLL (boule homolog, RNA binding protein)
- AURKA (aurora kinase A)
- BRCA2 (BRCA2 DNA repair associated)
- FKBP6 (FKBP prolyl isomerase family member 6 (inactive))
- MEIOC (meiosis specific with coiled-coil domain)
- SMC3 (structural maintenance of chromosomes 3)
- PSMA8 (proteasome 20S subunit alpha 8)
- STAG3 (STAG3 cohesin complex component)
- TEX11 (testis expressed 11)

Genes annotated directly: involved in, IBA (17):
FAM9B PKMYT1 PLD6 TUBGCP6 TUBGCP4 FAM9C SYCP3 BEND2 CDCA2 TUBGCP2 TUBGCP5 A0A5F7ZUD2 RPA1 TUBGCP3 A0A5F7ZRD9 SCML1 MKI67

Further genes annotated to more specific terms (119):
- FIRRM (FIGNL1 interacting regulator of recombination and mitosis)
- TTK (TTK protein kinase)
- MARF1 (meiosis regulator and mRNA stability factor 1)
- FIGNL1 (fidgetin like 1)
- FANCM (FA complementation group M)
- SUN1 (Sad1 and UNC84 domain containing 1)
- SYCE1 (synaptonemal complex central element protein 1)
- TEX15 (testis expressed 15, meiosis and synapsis associated)
- ANKLE1 (ankyrin repeat and LEM domain containing 1)
- TOP6BL (TOP6B like initiator of meiotic double strand breaks)
- TUBG2 (tubulin gamma 2)
- SYCE3 (synaptonemal complex central element protein 3)
- IHO1 (interactor of HORMAD1 1)
- EDNRA (endothelin receptor type A)
- TERB2 (telomere repeat binding bouquet formation protein 2)
- TOP2A (DNA topoisomerase II alpha)
- SLC25A31 (solute carrier family 25 member 31)
- MND1 (meiotic nuclear divisions 1)
- PSMC3IP (PSMC3 interacting protein)
- RAD50 (RAD50 double strand break repair protein)
- ZNF541 (zinc finger protein 541)
- ESPL1 (extra spindle pole bodies like 1, separase)
- LOC716070
- RAD54L (RAD54 like)
- ASZ1 (ankyrin repeat, SAM and basic leucine zipper domain containing 1)
- TEX14 (testis expressed 14, intercellular bridge forming factor)
- SIRT7 (sirtuin 7)
- RAD51 (RAD51 recombinase)
- NUF2 (NUF2 component of NDC80 kinetochore complex)
- C1H1orf146 (chromosome 1 C1orf146 homolog)
- SMC4 (structural maintenance of chromosomes 4)
- NPR2 (natriuretic peptide receptor 2)
- NCAPH2 (non-SMC condensin II complex subunit H2)
- CENPS (centromere protein S)
- EME1 (essential meiotic structure-specific endonuclease 1)
- HSF5 (heat shock transcription factor 5)
- MOS (MOS proto-oncogene, serine/threonine kinase)
- KASH5 (KASH domain containing 5)
- LSM14B (LSM family member 14B)
- SKA1 (spindle and kinetochore associated complex subunit 1)
- NPPC (natriuretic peptide C)
- CNTD1 (cyclin N-terminal domain containing 1)
- EDN1 (endothelin 1)
- REC114 (REC114 meiotic recombination protein)
- UBR2 (ubiquitin protein ligase E3 component n-recognin 2)
- CHFR (checkpoint with forkhead and ring finger domains)
- TERB1 (telomere repeat binding bouquet formation protein 1)
- FARSA (phenylalanyl-tRNA synthetase subunit alpha)
- BRIP1 (BRCA1 interacting helicase 1)
- ATM (ATM serine/threonine kinase)
- SYCP1 (synaptonemal complex protein 1)
- HSF2BP (heat shock transcription factor 2 binding protein)
- BRME1 (break repair meiotic recombinase recruitment factor 1)
- GSK3B (glycogen synthase kinase 3 beta)
- SLX4 (SLX4 structure-specific endonuclease subunit)
- EME2 (essential meiotic structure-specific endonuclease subunit 2)
- A0A1D5RJ78
- RAB24 (RAB24, member RAS oncogene family)
- FOXJ3 (forkhead box J3)
- RNF212B (ring finger protein 212B)
- RPL10L (ribosomal protein L10 like)
- RNF212 (ring finger protein 212)
- SPIRE2 (spire type actin nucleation factor 2)
- MAJIN (membrane anchored junction protein)
- M1AP (meiosis 1 associated protein)
- SWSAP1 (SWIM-type zinc finger 7 associated protein 1)
- LOC703593
- MSH4 (mutS homolog 4)
- TAF1L (TATA-box binding protein associated factor 1 like)
- RAD1 (RAD1 checkpoint DNA exonuclease)
- DDB1 (damage specific DNA binding protein 1)
- SKA3 (spindle and kinetochore associated complex subunit 3)
- NCAPD2 (non-SMC condensin I complex subunit D2)
- SPATA22 (spermatogenesis associated 22)
- TEX12 (testis expressed 12)
- PTTG1 (PTTG1 regulator of sister chromatid separation, securin)
- MEIOB (meiosis specific with OB-fold)
- WEE2 (WEE2 oocyte meiosis inhibiting kinase)
- MEI1 (meiotic double-stranded break formation protein 1)
- SPO11 (SPO11 initiator of meiotic double strand breaks)
- INCENP (inner centromere protein)
- MLH1 (mutL homolog 1)
- MSH5 (mutS homolog 5)
- BAG6 (BAG cochaperone 6)
- RBM46 (RNA binding motif protein 46)
- KCTD19 (potassium channel tetramerization domain containing 19)
- CDC20 (cell division cycle 20)
- KNL1 (kinetochore scaffold 1)
- ORC4 (origin recognition complex subunit 4)
- SGO1 (shugoshin 1)
- TOP2B (DNA topoisomerase II beta)
- SGO2 (shugoshin 2)
- MRE11 (MRE11 homolog, double strand break repair nuclease)
- FBXO47 (F-box protein 47)
- WASHC5 (WASH complex subunit 5)
- CENPX (centromere protein X)
- ZWINT (ZW10 interacting kinetochore protein)
- KATNAL2 (katanin catalytic subunit A1 like 2)
- SYCE1L (synaptonemal complex central element protein 1 like)
- ERCC4 (ERCC excision repair 4, endonuclease catalytic subunit)
- SHOC1 (shortage in chiasmata 1)
- TDRKH (tudor and KH domain containing)
- MUS81 (MUS81 structure-specific endonuclease subunit)
- TDRD9 (tudor domain containing 9)
- NCAPD3 (non-SMC condensin II complex subunit D3)
- RAD51C (RAD51 paralog C)
- SPIRE1 (spire type actin nucleation factor 1)
- RAD54B (RAD54 homolog B)
- TESMIN (testis expressed metallothionein like protein)
- ING2 (inhibitor of growth family member 2)
- MEI4 (meiotic double-stranded break formation protein 4)
- SKA2 (spindle and kinetochore associated complex subunit 2)
- BRDT (bromodomain testis associated)
- DNMT3L (DNA methyltransferase 3 like)
- RMI1 (RecQ mediated genome instability 1)
- MAEL (maelstrom spermatogenic transposon silencer)
- NDC80 (NDC80 kinetochore complex component)
- CCNB1IP1 (cyclin B1 interacting protein 1)
- SHCBP1L (SHC binding and spindle associated 1 like)
